# RORB (RAR related orphan receptor B)

Organism: Homo sapiens
Source: ChEA3 tissue library, innate immunity
Content: genes co-expressed with the factor in samples of this tissue

Co-expressed genes (299):
HSP90AB1 RAD21 SIX1 SIX4 VIRMA ONECUT2 PARP1 GINS1 CDC27 CENPF HNRNPA1 ERLEC1P1 DLGAP5 CIT ASPM CCNB1IP1 GLRB CIP2A CCP110 PPAT NEK2 BAZ1B CAND1 NKAIN2 ELOVL6
PBK ZNF253 TOP2A UTP20 NCAPG MGAT3 CCT2 TRDC TMPO OXCT1 CENPE KIF14 SLC10A5 ECT2 SF3B3 CYB5B CDCA2 SUPT16H MYO6 TRDJ3 CCDC68 TBX20 DROSHA HEATR1 RP11-415I12.2
ANO4 NCAPG2 PRAC2 KCNMB2 CSPP1 PRR11 MFAP3L SHISA7 NUF2 HMMR SHCBP1 GTF2I SIGLEC29P KPNB1 KCNS3 UPF2 CEP55 GAS2 PRC1 CSNK2A1 RAPGEF5 SMC2 SMC4 NUP205 RP11-603J24.9
KIF11 NBPF13P RPS6KB1 PPM1E STMN1 NUP160 HSPD1 SIGLEC28P KPNA2 TRDJ4 ANP32E KNL1 THNSL1 RRP15 RHPN2 RPL7L1 SMARCA5 PTPRK SUDS3 KIF4A AC005682.6 ZHX1 MELK BUB1 GXYLT2
ARHGAP42 USP13 XPO1 KIF18A PTCH1 RPL12P10 CCNB1 CBX2 EPHB4 TIGD4 NUP155 SPDL1 SUB1 NKD2 MNX1 PDLIM1 KIF15 RBBP5 WNT10B HNRNPU RP11-599J14.2 SMARCC1 TTF1 SSRP1 CEP78
IFITM5 HAUS6 RP11-551L14.8 WDR3 GSTCD RUMY3 KIF2C PRKD1 ZFR EXTL2 ATAD2 TTK ZNF721 DNM1L DHX9 RP11-325P15.1 ARHGAP11A SPATS2 RBMX ARID4B NEDD1 DEPDC1 CKAP5 DUSP5P1 RP11-38J22.2
TUBA1B MBL1P KRR1 SRPK2 PRKDC TRDJ2 USP10 DAAM1 STIL KIF20B B4GALNT1 SGO2 SENP1 RAD54B ODF2 TPX2 KIFC1 TIMELESS NOL11 GLT1D1 MDC1 IFT56 TMEM231 AURKA LDHB
SLFN13 CSE1L DNAJC12 HOXB4 IPO5 BMPR1A TICRR BNIP3P11 ATP8B2 BRIP1 MCM4 AHCTF1 ZNF705EP SKA2 DIPK1C LCT SNX18P7 TERF2 PAICS ADNP USP49 E2F7 RUMY4 TARS1 NCAPD2
PANK1 ERCC6L NPM1 BUB1B INCENP TCL1B AP1G1 PRICKLE1 NUDCD1 AC096949.1 IQCH HNRNPC ZNHIT6 TSR1 HNRNPD NUSAP1 ARHGAP19 WDR41 SRSF1 PARPBP TP63 C12orf75 CENPV ANKIB1 TUBB
UBXN2A NSD2 BIVM ATRNL1 CSTF3 PTMA ANLN ALDH1L2 FOXP2 HMGB2 CDC25A LUC7L2 CHML HMGB1 ILDR2 PLEKHH1 SPATA16 POLQ ARSK UBFD1 EEF1A1 XRCC5 LRRIQ4 MKI67 BRCA1
RP11-326C3.4 NLGN4Y GPHN RFC1 FUBP1 ADAR SPAG1 DDN HECW1 GTSF1 SMG7 PABPC1 CBX5 PRRC2C RP11-22B23.2 NUCKS1 ETV4 WEE1 SDK2 GMPS SET BRI3BP TMEM221 MBTPS1 MCM8
USP1 NUP153 PTGES3 PUS7 INSM1 PLK4 HBS1L RP11-520B13.8 FAM216A DENR RAB40B DLX1 SRPK1 CACNB4 R3HDM1 KARS1 CCAR1 ZWILCH COIL ARHGEF12 NFYA RPRD2 ZC3H18 STAU2
